Organism: Schizosaccharomyces pombe
Source: PomBase single-locus phenotype annotations

Genes whose perturbation gives this phenotype (1):
- act1 (actin): cps8-188 (amino_acid_mutation, Not assayed or wild type, microscopy) PMID:21832151

Phenotype: abolished endocytosis during meiotic interphase II
A cellular process phenotype in which endocytosis does not occur during meiotic interphase II, i.e. the phase between the end of meiosis I cytokinesis the beginning of meiosis II prophase. A phenotype may affect endocytosis of all cargoes, or of specific cargo such as a particular protein.
Identifier: FYPO:0004060
Synonyms: abolished actin-mediated endocytosis during meiotic interphase II; absent endocytosis during meiotic interphase II; endocytosis abolished during meiotic interphase II
Parent terms: is a abnormal endocytosis
